Organism: Homo sapiens
Source: Alliance of Genome Resources disease annotations
Evidence codes: IAGP association of genotype and phenotype

Associated genes (1):
- DNA2 (DNA replication helicase/nuclease 2): implicated, IAGP

Disease: autosomal dominant progressive external ophthalmoplegia with mitochondrial DNA deletions 6
A chronic progressive external ophthalmoplegia characterized by muscle weakness, mainly affecting the lower limbs, external ophthalmoplegia, exercise intolerance and mtDNA deletions that has material basis in heterozygous mutation in the DNA2 gene on chromosome 10q21.3.
Identifier: DOID:0111519
Synonyms: DNA2-related mitochondrial DNA deletion syndrome; mitochondrial DNA deletion syndrome with limb-girdle weakness; mitochondrial DNA deletion syndrome with progressive myopathy; mtDNA deletion syndrome with limb-girdle weakness; mtDNA deletion syndrome with progressive myopathy; PEOA6
Parent terms: is a autosomal dominant disease; is a chronic progressive external ophthalmoplegia
